Compound: ritonavir
Species: Homo sapiens
Database: DSigDB
Evidence: approved drug, ChEMBL activity

Targets (4):
- ABCB1 (ATP binding cassette subfamily B member 1)
- NPSR1 (neuropeptide S receptor 1): Potency 12589.3 nM
- KAT2A (lysine acetyltransferase 2A): Potency 28183.8 nM
- VDR (vitamin D receptor): Potency 28183.8 nM
